positive regulation of ligase activity
Homo sapiens, miEAA, miRPathDB GO Biological process mature

microRNAs (1):
hsa-miR-34a-5p
